microRNA set: TAF10
Species: Homo sapiens
Database: miEAA, NPInter mature

microRNAs (19):
hsa-miR-106a-3p, hsa-miR-125a-3p, hsa-miR-125b-5p, hsa-miR-129-5p, hsa-miR-149-3p, hsa-miR-155-3p, hsa-miR-192-3p, hsa-miR-199a-5p, hsa-miR-215-5p, hsa-miR-3064-3p, hsa-miR-31-5p, hsa-miR-331-3p, hsa-miR-342-3p, hsa-miR-375-3p, hsa-miR-4319, hsa-miR-6504-3p, hsa-miR-6884-5p, hsa-miR-7-2-3p, hsa-miR-760
